# Melnick-Needles syndrome

Organism: Danio rerio
Source: Alliance of Genome Resources disease annotations
Evidence codes: IEA electronic annotation

An otopalatodigital syndrome spectrum disorder characterized by short stature, facial dysmorphism, osseous abnormalities involving the majority of the axial and appendicular skeleton resulting in impaired speech and masticatory problems that has material basis in heterozygous or hemizygous mutation in the FLNA gene on chromosome Xq28.

Associated genes (1):
- flna (filamin A, alpha (actin binding protein 280)): implicated via orthology, IEA based on FLNA (Hsa)

Identifier: DOID:0111788
Synonyms: Melnick Needles Osteodysplasty; MNS; Osteodysplasty of Melnick and Needles
Parent terms: is a X-linked monogenic disease; is a otopalatodigital syndrome spectrum disorder
